Hirschsprung's disease
Rattus norvegicus, Rat Genome Database disease ontology annotations

A megacolon that is characterized by a blockage of the large intestine due to improper muscle movement in the bowel.

Identifier: DOID:10487
Synonyms: aganglionic megacolon; colonic aganglionosis; congenital intestinal aganglionosis; congenital megacolon; Hirschsprung disease; Hirschsprungs disease
Parent terms: is a megacolon; is a Digestive System Abnormalities
Child terms with annotated genes: Goldberg-Shprintzen syndrome (3); Mowat-Wilson syndrome (2); PCWH syndrome (2); Hirschsprung Disease Ganglioneuroblastoma (1); Hirschsprung Disease, Cardiac Defects, and Autonomic Dysfunction (1); Total Intestinal Aganglionosis (2); Waardenburg Syndrome Type 4 (4)
Evidence codes: IAGP association of genotype and phenotype; IEP expression pattern; IMP mutant phenotype; ISO sequence orthology; ISS sequence or structural similarity

Genes annotated directly (54):
- Slc6a8 (solute carrier family 6 member 8): ISO from ClinVar PMID:25741868
- Mir128-1 (microRNA 128-1): ISO from CTD PMID:29429387
- Kif1a (kinesin family member 1A): ISO from ClinVar PMID:25741868
- Ikbkb (inhibitor of nuclear factor kappa B kinase subunit beta): ISO from ClinVar PMID:28492532
- Sox10 (SRY-box transcription factor 10): ISO PMID:9560246
- Ntrk1 (neurotrophic receptor tyrosine kinase 1): ISO from ClinVar PMID:25741868; ISO PMID:8943115
- Tgfb2 (transforming growth factor, beta 2): ISO from ClinVar PMID:25741868
- Abca4 (ATP binding cassette subfamily A member 4): ISO from ClinVar PMID:11017087
- Nrg1 (neuregulin 1): ISO from CTD PMID:22974608
- Mir206 (microRNA 206): ISO from CTD PMID:25792468
- Aebp2 (AE binding protein 2): ISS from MouseDO
- Gdnf (glial cell derived neurotrophic factor): ISO from ClinVar PMID:10917288; ISO from CTD PMID:8896568; ISS from MouseDO | susceptibility, ISO from OMIM
- Ihh (Indian hedgehog signaling molecule): ISO from ClinVar PMID:25741868; ISS from MouseDO
- Utp25 (UTP25 small subunit processome component): ISO from CTD PMID:25007945
- Ednrb (endothelin receptor type B): IAGP PMID:21915282; IAGP PMID:22132166; IAGP PMID:8589685; 6 more | treatment, IMP PMID:9739043
- Stx1a (syntaxin 1A): ISO PMID:11345516
- Mir195 (microRNA 195): ISO from CTD PMID:25007945
- Ece1 (endothelin converting enzyme 1): ISO from ClinVar; ISO from CTD PMID:9915973
- Smc3 (structural maintenance of chromosomes 3): ISO from ClinVar PMID:25741868
- Ogt (O-linked N-acetylglucosamine (GlcNAc) transferase): ISO from ClinVar PMID:25741868
- Edn3 (endothelin 3): ISO from ClinVar PMID:14633923; ISO from CTD PMID:8630502; ISO PMID:9359047; 1 more | susceptibility, ISO from OMIM
- Ngfr (nerve growth factor receptor): ISO PMID:7807351
- Shh (sonic hedgehog signaling molecule): ISO PMID:20972907
- Gstt1 (glutathione S-transferase theta 1): susceptibility, ISO PMID:20661602
- Ednrb<sl>: IAGP PMID:21915282; IAGP PMID:22132166
- Nrtn (neurturin): ISO PMID:9700200
- Gfra1 (GDNF family receptor alpha 1): ISO from ClinVar; ISO PMID:17507417; ISS from MouseDO
- Cavin2 (caveolae associated protein 2): ISO from CTD PMID:25792468
- Slc2a1 (solute carrier family 2 member 1): ISO PMID:10975929
- Erbb2 (erb-b2 receptor tyrosine kinase 2): ISO PMID:12526770; ISS from MouseDO
- Ret (ret proto-oncogene): ISO from OMIM; ISO from ClinVar PMID:10024437; ISO from ClinVar PMID:10076558; 36 more
- Cd14 (CD14 molecule): IEP PMID:15117676
- Crebbp (CREB binding lysine acetyltransferase): ISO from ClinVar PMID:25741868
- Gstm1 (glutathione S-transferase mu 1): susceptibility, ISO PMID:20661602
- Ocrl (OCRL, inositol polyphosphate-5-phosphatase): ISO from ClinVar PMID:19390221
- Ache (acetylcholinesterase): ISO PMID:21991983
- Nrp2 (neuropilin 2): ISO from ClinVar PMID:25741868
- Serpinf1 (serpin family F member 1): ISO from ClinVar PMID:25741868
- Hdac8 (histone deacetylase 8): ISO PMID:16771768
- Bmi1 (BMI1 proto-oncogene, polycomb ring finger): ISO from CTD PMID:29429387
- Sema3d (semaphorin 3D): ISO from ClinVar PMID:25741868
- Zeb2 (zinc finger E-box binding homeobox 2): ISO from ClinVar; ISO PMID:11279515
- Ptpn4 (protein tyrosine phosphatase, non-receptor type 4): ISO from ClinVar PMID:25741868
- Mpo (myeloperoxidase): ISO from ClinVar PMID:15108282
- Pacs1 (phosphofurin acidic cluster sorting protein 1): ISO from ClinVar PMID:28492532
- Mybpc3 (myosin binding protein C3): ISO from ClinVar PMID:25741868
- L1cam (L1 cell adhesion molecule): ISO PMID:21395909; ISO from ClinVar PMID:28492532
- Itgb1 (integrin subunit beta 1): ISS from MouseDO
- Pigo (phosphatidylinositol glycan anchor biosynthesis, class O): ISO from ClinVar PMID:25741868
- Gli3 (GLI family zinc finger 3): ISO from ClinVar PMID:25741868
- Kit (KIT proto-oncogene receptor tyrosine kinase): ISO PMID:8831584; ISO PMID:9247236
- Vdr (vitamin D receptor): ISO from ClinVar PMID:25741868
- Wnt8b (Wnt family member 8B): ISO PMID:20972907
- Ep300 (EP300 lysine acetyltransferase): ISO from ClinVar PMID:25741868

Genes annotated directly: ISO from ClinVar (35):
Ahnak, Chd5, Cluh, Cntn5, Csmd3, Dennd3, Dppa5, Dscam, F5, Fat3, Fmn2, Man2a2, Med15, Mgam2, Nav2, Ncln, Notch4, Nrg3, Ntf3, Nup98, Oas3, Pgrmc2, Phax, Phox2b, Phrf1,
Por, Prokr1, Slc22a1, Snf8, Sorbs1, Tbata, Tmem165, Ywhae, Zfp592, Zhx2

Further genes annotated to more specific terms (5):
- Adnp (activity-dependent neuroprotector homeobox)
- Kifbp (kinesin family binding protein)
- Mpz (myelin protein zero)
- Nek9 (NIMA-related kinase 9)
- Ski (Ski proto-oncogene)
